microRNA set: nail development (GO:0035878)
Species: Homo sapiens
Database: miEAA, GO Annotations indirect mature

microRNAs (14):
- hsa-miR-1-3p
- hsa-miR-140-3p
- hsa-miR-143-3p
- hsa-miR-155-5p
- hsa-miR-15b-5p
- hsa-miR-16-5p
- hsa-miR-29a-3p
- hsa-miR-29b-3p
- hsa-miR-29c-3p
- hsa-miR-30a-5p
- hsa-miR-32-5p
- hsa-miR-335-5p
- hsa-miR-34a-5p
- hsa-miR-92b-3p
